Organism: Macaca mulatta
Source: Gene Ontology annotations
Aspect: cellular component
Evidence codes: IBA biological aspect of ancestor; IEA electronic annotation

Genes annotated directly (2):
- AIP: part of, IEA
- HSP90AB1 (heat shock protein 90 alpha family class B member 1): part of, IEA

Genes annotated directly: part of, IBA (7):
ARNT2, AHRR, BMAL2, A0A5F7ZXU2, AHR, BMAL1, ARNT

GO term: aryl hydrocarbon receptor complex
A protein complex that acts as an aryl hydrocarbon (Ah) receptor. Cytosolic and nuclear Ah receptor complexes have different subunit composition, but both contain the ligand-binding subunit AhR.
Identifier: GO:0034751
Synonyms: AhR complex; AHRC
Parent terms: is a signaling receptor complex; is a intracellular protein-containing complex
Child terms with annotated genes: nuclear aryl hydrocarbon receptor complex (2)
